# Eptifibatide

Organism: Homo sapiens
Source: DSigDB
Evidence: text mining of abstracts

Genes named with it (5):
- F9 (coagulation factor IX): PMID 20668226, 22273510, 21517672, 21988426, 23073747, 22844498
- PLA2G15 (phospholipase A2 group XV): PMID 24016495, 22093205, 21517672, 21712522, 22292469, 24222836
- PLAT (plasminogen activator, tissue type): PMID 21459614, 20813398, 23667777, 23887841, 24534128, 20868216
- VWF (von Willebrand factor): PMID 20001786, 23118867, 20121459, 21220740, 24564943, 24051142
- WDTC1 (WD and tetratricopeptide repeats 1): PMID 20121459, 24564318, 19487018, 21814115, 21158497, 22852789
